Organism: Homo sapiens
Source: HGNC gene groups

Members (3):
- MIR1255B2
- MIR1255B1
- MIR1255A

Gene group: MicroRNA MIR1255 family (MIR1255)
Identifier: HGNC group 1810
Parent terms: subgroup of MicroRNAs (MIR)
